Levosulpiride
Homo sapiens, Enrichr library IDG Drug Targets 2022

Set type: protein targets of a drug or compound
Resource: https://drugcentral.org/

Genes (12):
DRD3, HTR2C, ADRA1D, DRD5, MPO, ADRA1A, DRD4, HTR2B, ADRA1B, DRD1, DRD2, HTR2A
